miR-28-3p
Homo sapiens, TargetScan Human 7.2

Method: predicted from conserved seed matches in 3' UTRs; 8mer sites are usually the strongest, then 7mer-m8 and 7mer-A1

Predicted targets whose best site is 7mer-a1 (24):
- ATP5F1A (ATP synthase F1 subunit alpha)
- CDH6 (cadherin 6)
- CHP1 (calcineurin like EF-hand protein 1)
- CTC1 (CST telomere replication complex component 1)
- DDX42 (DEAD-box helicase 42)
- DLL4 (delta like canonical Notch ligand 4)
- FMC1-LUC7L2 (FMC1-LUC7L2 readthrough)
- HOXD11 (homeobox D11)
- KDM5A (lysine demethylase 5A)
- LETMD1 (LETM1 domain containing 1)
- LUC7L2 (LUC7 like 2, pre-mRNA splicing factor)
- MATR3 (matrin 3)
- MEMO1 (mediator of cell motility 1)
- NUTF2 (nuclear transport factor 2)
- PAX5 (paired box 5)
- PER1 (period circadian regulator 1)
- PRR14 (proline rich 14)
- RNF11 (ring finger protein 11)
- SLC23A2 (solute carrier family 23 member 2)
- SLC24A2 (solute carrier family 24 member 2)
- SPTBN1 (spectrin beta, non-erythrocytic 1)
- TCERG1 (transcription elongation regulator 1)
- TOX4 (TOX high mobility group box family member 4)
- ZC3H7B (zinc finger CCCH-type containing 7B)

Predicted targets whose best site is 7mer-m8 (69):
- ABHD2 (abhydrolase domain containing 2, acylglycerol lipase)
- ADNP (activity dependent neuroprotector homeobox)
- AHCYL2 (adenosylhomocysteinase like 2)
- AKT3 (AKT serine/threonine kinase 3)
- ANTXR2 (ANTXR cell adhesion molecule 2)
- ARMCX3 (armadillo repeat containing X-linked 3)
- ATAD1 (ATPase family AAA domain containing 1)
- CCER1 (coiled-coil glutamate rich protein 1)
- CNOT7 (CCR4-NOT transcription complex subunit 7)
- COXFA4L3 (cytochrome c oxidase associated subunit FA4L3)
- CXXC5 (CXXC finger protein 5)
- DHX40 (DEAH-box helicase 40)
- DTNA (dystrobrevin alpha)
- EFEMP1 (EGF-like fibulin extracellular matrix protein 1)
- EIF4E3 (eukaryotic translation initiation factor 4E family member 3)
- EIF4H (eukaryotic translation initiation factor 4H)
- ELF2 (E74 like ETS transcription factor 2)
- FAF2 (Fas associated factor family member 2)
- FAM168B (family with sequence similarity 168 member B)
- FBXO48 (F-box protein 48)
- FIRRM (FIGNL1 interacting regulator of recombination and mitosis)
- FOS (Fos proto-oncogene, AP-1 transcription factor subunit)
- FOXO3 (forkhead box O3)
- GAN (gigaxonin)
- GCFC2 (GC-rich sequence DNA-binding factor 2)
- GOPC (golgi associated PDZ and coiled-coil motif containing)
- GPRASP3 (G protein-coupled receptor associated sorting protein family member 3)
- HSPBAP1 (HSPB1 associated protein 1)
- INPP5E (inositol polyphosphate-5-phosphatase E)
- KIAA0408 (KIAA0408)
- KPNA1 (karyopherin subunit alpha 1)
- MARCHF6 (membrane associated ring-CH-type finger 6)
- MEIS1 (Meis homeobox 1)
- MEX3A (mex-3 RNA binding family member A)
- MGA (MAX dimerization protein MGA)
- MSL2 (MSL complex subunit 2)
- MTURN (maturin, neural progenitor differentiation regulator homolog)
- NR3C2 (nuclear receptor subfamily 3 group C member 2)
- PAFAH1B2 (platelet activating factor acetylhydrolase 1b catalytic subunit 2)
- PDE7A (phosphodiesterase 7A)
- PEA15 (proliferation and apoptosis adaptor protein 15)
- PEX19 (peroxisomal biogenesis factor 19)
- PHF8 (PHD finger protein 8)
- PPARGC1B (PPARG coactivator 1 beta)
- PRPF19 (pre-mRNA processing factor 19)
- RAB33B (RAB33B, member RAS oncogene family)
- RAD51D (RAD51 paralog D)
- RNF182 (ring finger protein 182)
- SENP2 (SUMO specific peptidase 2)
- SERINC1 (serine incorporator 1)
- SLC8A1 (solute carrier family 8 member A1)
- SLC9A7 (solute carrier family 9 member A7)
- SMU1 (SMU1 DNA replication regulator and spliceosomal factor)
- SPRED1 (sprouty related EVH1 domain containing 1)
- SPRY3 (sprouty RTK signaling antagonist 3)
- SRSF1 (serine and arginine rich splicing factor 1)
- SRSF10 (serine and arginine rich splicing factor 10)
- STX6 (syntaxin 6)
- STXBP4 (syntaxin binding protein 4)
- TBC1D19 (TBC1 domain family member 19)
- TIMM8A (translocase of inner mitochondrial membrane 8A)
- TMEM200C (transmembrane protein 200C)
- TRAF3 (TNF receptor associated factor 3)
- TSC1 (TSC complex subunit 1)
- USP15 (ubiquitin specific peptidase 15)
- ZBTB7B (zinc finger and BTB domain containing 7B)
- ZC3H12C (zinc finger CCCH-type containing 12C)
- ZFP91 (ZFP91 zinc finger protein, atypical E3 ubiquitin ligase)
- ZNF608 (zinc finger protein 608)

Predicted targets whose best site is 8mer (35):
- AAK1 (AP2 associated kinase 1)
- AMBN (ameloblastin)
- ARF6 (ARF GTPase 6)
- ATXN7 (ataxin 7)
- BAMBI (BMP and activin membrane bound inhibitor)
- CACNA1G (calcium voltage-gated channel subunit alpha1 G)
- CERS6 (ceramide synthase 6)
- DDR2 (discoidin domain receptor tyrosine kinase 2)
- DPP8 (dipeptidyl peptidase 8)
- DYNLL2 (dynein light chain LC8-type 2)
- EIF2AK2 (eukaryotic translation initiation factor 2 alpha kinase 2)
- ERCC4 (ERCC excision repair 4, endonuclease catalytic subunit)
- FAM227B (family with sequence similarity 227 member B)
- FHL5 (four and a half LIM domains 5)
- FUBP3 (far upstream element binding protein 3)
- GPR85 (G protein-coupled receptor 85)
- LUZP2 (leucine zipper protein 2)
- MED13 (mediator complex subunit 13)
- PAPOLA (poly(A) polymerase alpha)
- PARP8 (poly(ADP-ribose) polymerase family member 8)
- PASD1 (PAS domain containing repressor 1)
- RBMS1 (RNA binding motif single stranded interacting protein 1)
- RNF168 (ring finger protein 168)
- RNF216 (ring finger protein 216)
- RSPO3 (R-spondin 3)
- SETX (senataxin)
- SLC26A3 (solute carrier family 26 member 3)
- SLC5A3 (solute carrier family 5 member 3)
- SNX2 (sorting nexin 2)
- SPATA6 (spermatogenesis associated 6)
- TMEM167B (transmembrane protein 167B)
- TRPC3 (transient receptor potential cation channel subfamily C member 3)
- UBXN7 (UBX domain protein 7)
- UNKL (unk like zinc finger)
- WASL (WASP like actin nucleation promoting factor)
